Organism: Mus musculus
Source: Rat Genome Database disease ontology annotations
Evidence codes: IAGP association of genotype and phenotype; ISO sequence orthology

Genes annotated directly (10):
- Nes (nestin): ISO from ClinVar PMID:25741868
- Ctnna1 (catenin alpha 1): ISO from ClinVar PMID:25741868
- Tuba1a (tubulin, alpha 1A): ISO from ClinVar PMID:20466733
- Fgf21 (fibroblast growth factor 21): ISO from ClinVar PMID:25741868
- Tubb3 (tubulin, beta 3 class III): IAGP from MouseDO; ISO from ClinVar PMID:20074521
- Tubb5 (tubulin, beta 5 class I): ISO from ClinVar PMID:25741868
- Kif21a (kinesin family member 21A): IAGP from MouseDO; ISO from ClinVar PMID:25741868
- Tuba1b (tubulin, alpha 1B): ISO from ClinVar PMID:25741868
- Wnt8a (WNT family member 8A): ISO from ClinVar PMID:25741868
- Myh10 (myosin, heavy polypeptide 10, non-muscle): ISO from ClinVar PMID:25741868

Further genes annotated to more specific terms (3):
- Col25a1 (collagen, type XXV, alpha 1)
- Ackr3 (atypical chemokine receptor 3)
- Phox2a (paired-like homeobox 2a)

Disease: congenital fibrosis of the extraocular muscles
An ocular motility disease that is characterized by the inability to move the eyes in certain directions, droopy eyelids and eyes that are fixed in an abnormal position.
Identifier: DOID:0080143
Synonyms: CFEOM; congenital external ophthalmoplegia; congenital fibrosis of extraocular muscles; congenital fibrosis syndrome; congenital ophthalmoplegia; general fibrosis syndrome
Parent terms: is a physical disorder; is a ocular motility disease; is a ophthalmoplegia; is a Fibrosis
Child terms with annotated genes: congenital fibrosis of the extraocular muscles 1 (1); congenital fibrosis of the extraocular muscles 2 (1); congenital fibrosis of the extraocular muscles 3A (2); congenital fibrosis of the extraocular muscles 5 (1); OCULOMOTOR-ABDUCENS SYNKINESIS (1)
